Organism: Schizosaccharomyces pombe
Source: PomBase single-locus phenotype annotations

Genes whose perturbation gives this phenotype (1):
- tea2 (kinesin family plus-end directed microtubule motor Tea2): tea2-T225N (amino_acid_mutation, Not assayed or wild type, microscopy) PMID:12894167; tea2-E366A (amino_acid_mutation, Not assayed or wild type, microscopy) PMID:12894167; tea2delta (deletion, microscopy) PMID:12894167; 3 more

Phenotype: decreased protein transport along microtubule during vegetative growth
A transport phenotype observed in the vegetative growth phase of the life cycle in which the transport of proteins along microtubules is decreased. Transport of all proteins or a specific protein may be affected.
Identifier: FYPO:0005494
Synonyms: decreased protein movement along microtubule during vegetative growth; reduced protein transport along microtubule during vegetative growth
Parent terms: is a abnormal protein transport along microtubule during vegetative growth
